Gene set: PMC5000752 F7
Species: Homo sapiens
Database: Enrichr library PFOCR Pathways 2023
Study: PMC5000752
Set type: genes read from a pathway figure of a published paper
Resource: https://pfocr.wikipathways.org/

Genes (10):
- SMAD4 (SMAD family member 4)
- SMAD3 (SMAD family member 3)
- HHIP (hedgehog interacting protein)
- PTCH1 (patched 1)
- GLI1 (GLI family zinc finger 1)
- GLI3 (GLI family zinc finger 3)
- SUFU (SUFU negative regulator of hedgehog signaling)
- MTOR (mechanistic target of rapamycin kinase)
- SMO (smoothened, frizzled class receptor)
- GLI2 (GLI family zinc finger 2)
